microRNA set: U2-type catalytic step 2 spliceosome
Species: Homo sapiens
Database: miEAA, miRPathDB GO Cellular component mature

microRNAs (4):
hsa-miR-16-5p, hsa-miR-3923, hsa-miR-4743-5p, hsa-miR-580-5p
